positive regulation of serotonin secretion
Homo sapiens, Gene Ontology annotations

Any process that activates or increases the frequency, rate or extent of the regulated release of serotonin.

Identifier: GO:0014064
Synonyms: up regulation of serotonin secretion; up-regulation of serotonin secretion; upregulation of serotonin secretion
Parent terms: is a regulation of serotonin secretion; is a positive regulation of monoatomic ion transport; is a positive regulation of secretion by cell
Regulates: positively regulates serotonin secretion
Aspect: biological process
Evidence codes: IEA electronic annotation

Genes annotated directly (1):
- SLC6A4 (solute carrier family 6 member 4): involved in, IEA
